Fibrolamellar Hepatocellular Carcinoma
Homo sapiens, Harmonizome dataset DisGeNET Gene-Disease Associations

Link: https://www.disgenet.org/browser/0/1/0/C0334287
Set type: disease
Association: gene-disease associations curated from genetic association studies
Measurement: genetic association by data aggregation from genome-wide association and other genetic association studies

Genes (44):
- APC (APC regulator of Wnt signaling pathway)
- APRT (adenine phosphoribosyltransferase)
- ARAF (A-Raf proto-oncogene, serine/threonine kinase)
- BRD2 (bromodomain containing 2)
- CBFA2T3 (CBFA2/RUNX1 partner transcriptional co-repressor 3)
- CCND1 (cyclin D1)
- CD274 (CD274 molecule)
- CD68 (CD68 molecule)
- CDH1 (cadherin 1)
- CLPTM1L (CLPTM1 like)
- CTNNB1 (catenin beta 1)
- CYP19A1 (cytochrome P450 family 19 subfamily A member 1)
- DNAJA2 (DnaJ heat shock protein family (Hsp40) member A2)
- DNAJB1 (DnaJ heat shock protein family (Hsp40) member B1)
- DNAJB6 (DnaJ heat shock protein family (Hsp40) member B6)
- DNAJC14 (DnaJ heat shock protein family (Hsp40) member C14)
- EGFR (epidermal growth factor receptor)
- ERBB2 (erb-b2 receptor tyrosine kinase 2)
- FGFR1 (fibroblast growth factor receptor 1)
- FGFR2 (fibroblast growth factor receptor 2)
- GLIS1 (GLIS family zinc finger 1)
- GLIS2 (GLIS family zinc finger 2)
- GLIS3 (GLIS family zinc finger 3)
- HNF1A (HNF1 homeobox A)
- HSPA4 (heat shock protein family A (Hsp70) member 4)
- IGF2BP1 (insulin like growth factor 2 mRNA binding protein 1)
- KRAS (KRas proto-oncogene, GTPase)
- KRT19 (keratin 19)
- MB (myoglobin)
- MDM4 (MDM4 regulator of p53)
- MFAP1 (microfibril associated protein 1)
- NFYA (nuclear transcription factor Y subunit alpha)
- NR0B2 (nuclear receptor subfamily 0 group B member 2)
- NTS (neurotensin)
- PAX8 (paired box 8)
- PDCD1 (programmed cell death 1)
- PRKACA (protein kinase cAMP-activated catalytic subunit alpha)
- PRKAR1A (protein kinase cAMP-dependent type I regulatory subunit alpha)
- PRKCA (protein kinase C alpha)
- RASSF1 (Ras association domain family member 1)
- SDC1 (syndecan 1)
- TP53 (tumor protein p53)
- TPT1 (tumor protein, translationally-controlled 1)
- YAP1 (Yes1 associated transcriptional regulator)
